microRNA set: Hh mutants that don't undergo autocatalytic processing are degraded by ERAD
Species: Homo sapiens
Database: miEAA, miRPathDB Reactome mature

microRNAs (9):
hsa-miR-653-5p, hsa-miR-324-5p, hsa-miR-100-5p, hsa-miR-186-5p, hsa-miR-92a-3p, hsa-miR-331-3p, hsa-miR-488-3p, hsa-miR-615-3p, hsa-miR-651-3p
